microRNA set: FGB
Species: Homo sapiens
Database: miEAA, NPInter mature

microRNAs (90):
hsa-miR-10a-3p, hsa-miR-1197, hsa-miR-1208, hsa-miR-1226-3p, hsa-miR-1253, hsa-miR-1282, hsa-miR-1283, hsa-miR-130a-3p, hsa-miR-130b-3p, hsa-miR-137-3p, hsa-miR-141-3p, hsa-miR-181c-3p, hsa-miR-1911-3p, hsa-miR-199a-3p, hsa-miR-199b-3p, hsa-miR-19b-1-5p, hsa-miR-200a-3p, hsa-miR-21-3p, hsa-miR-2110, hsa-miR-2115-3p, hsa-miR-218-2-3p, hsa-miR-23a-3p, hsa-miR-23b-3p, hsa-miR-2861, hsa-miR-298,
hsa-miR-29b-1-5p, hsa-miR-301a-3p, hsa-miR-301b-3p, hsa-miR-3119, hsa-miR-3122, hsa-miR-3129-5p, hsa-miR-3136-5p, hsa-miR-3144-3p, hsa-miR-3150a-3p, hsa-miR-3154, hsa-miR-3185, hsa-miR-3189-3p, hsa-miR-3190-5p, hsa-miR-3191-3p, hsa-miR-323b-3p, hsa-miR-326, hsa-miR-330-3p, hsa-miR-335-3p, hsa-miR-338-3p, hsa-miR-33a-3p, hsa-miR-345-5p, hsa-miR-361-3p, hsa-miR-362-3p, hsa-miR-365a-3p, hsa-miR-409-3p,
hsa-miR-4261, hsa-miR-4267, hsa-miR-4279, hsa-miR-4289, hsa-miR-4297, hsa-miR-4307, hsa-miR-4314, hsa-miR-4326, hsa-miR-4328, hsa-miR-450b-3p, hsa-miR-452-3p, hsa-miR-455-3p, hsa-miR-488-3p, hsa-miR-489-3p, hsa-miR-493-3p, hsa-miR-514a-3p, hsa-miR-514b-3p, hsa-miR-520d-3p, hsa-miR-524-3p, hsa-miR-545-3p, hsa-miR-548c-3p, hsa-miR-548d-3p, hsa-miR-548p, hsa-miR-557, hsa-miR-576-3p,
hsa-miR-584-5p, hsa-miR-592, hsa-miR-597-5p, hsa-miR-603, hsa-miR-604, hsa-miR-624-3p, hsa-miR-628-3p, hsa-miR-638, hsa-miR-647, hsa-miR-708-3p, hsa-miR-766-3p, hsa-miR-767-3p, hsa-miR-769-3p, hsa-miR-888-3p, hsa-miR-92a-1-5p
